# pik3r4

Organism: Danio rerio
Source: FishEnrichr library GO Biological Process 2018
Set type: genes annotated to a Gene Ontology biological process

Genes (17):
chmp1a, arl4d, zgc:101731, sft2d3, si:dkey-13a21, sft2d1, aktip, wipf2b, stx5a, pik3c3, tvp23b, rab13, wipf2a, chmp1b, fhip1b, bcas3, si:dkey-17m8
